Disease: Idiopathic hypertrophic subaortic stenosis
Species: Homo sapiens
Database: DisGeNET, curated associations
UMLS: C0700053
Class: Congenital Abnormality

Associated genes (7):
- MYBPC3 (myosin binding protein C3): score 0.30; CTD; 3 papers
- MYH6 (myosin heavy chain 6): score 0.30; CTD; 1 papers
- MYH7 (myosin heavy chain 7): score 0.30; CTD; 1 papers
- MYL2 (myosin light chain 2): score 0.30; CTD; 1 papers
- TNNI3 (troponin I3, cardiac type): score 0.30; CTD; 3 papers
- TNNT2 (troponin T2, cardiac type): score 0.30; CTD; 2 papers
- TPM1 (tropomyosin 1): score 0.30; CTD; 1 papers
